Organism: Mus musculus
Source: DIANA-TarBase v9

Targets supported by HITS-CLIP (6):
Aco2, Gdi2, Map3k1, Ski, Unc119b, Zfp280b

microRNA: mmu-miR-132-5p
